Transcription factor: BARHL1 (BarH like homeobox 1)
Species: Homo sapiens
Database: ChEA3 tissue library, circulatory
Content: genes co-expressed with the factor in samples of this tissue

Co-expressed genes (300):
RP11-90D4.4, TP53TG5, DUX4L28, RNF225, RP11-427P5.3, ASS1P12, MAFA, AQP8, RP11-9M16.3, GNRH2, ACTG1P3, MYBBP1A, RP5-862P8.3, LA16C-360H6.2, C9orf57, AC024937.2, TMPRSS9, RP11-347C12.12, RP11-723O4.3, CTBP2P7, CTD-2611O12.6, CNTF, SH2D5, CTB-147N14.4, TMEM89,
FBXO31, RP11-713C19.1, C8G, RP11-452J6.2, AC013467.1, NSUN2, GNG13, IGLV5-52, ZSCAN5B, FBXO41, RBAK-RBAKDN, AXIN1, RP11-382D8.3, CCDC78, RP13-492C18.2, FRMD8, CLUH, UNC5A, RP11-697E2.7, PISD, EBLN1, SPMAP2, SYCE3, APC2, H1-7,
PGAM1P7, RP11-121C6.4, DVL1, PSMB11, CC2D1B, GPR156, MTRF1LP1, TSSK5P, SLC16A6P1, CLPTM1L, AC006445.1, OR7G2, RP11-478H13.4, RP11-250H24.2, CHRM4, FBXO17, RP1-85D24.3, ARHGAP39, MYO1C, RP11-392E22.5, AC005237.2, CLIP2, AC110299.5, TRMT61A, QSOX2,
RP5-1187M17.10, FBXL14, RP13-644M16.1, RARRES2P2, ZNF335, CRPP1, RESP18, CELSR3, GALNS, AC006539.6, POMT2, ZNF696, CABP5, VN1R35P, RP13-539F13.2, PTX4, WDR45B, DUSP5P1, DHX37, RP11-447L10.1, TAS2R38, CPNE7, SOWAHA, TSNARE1, DNAJC11,
BMP8A, RP11-369K17.2, NOC2L, DDN, RP11-219G17.6, FECH, MYO19, APOOP4, SLC66A1, RP4-791K14.2, KRT8P7, ENDOU, USP19, P2RX2, PLEKHM2, SMYD5, AC068134.10, PHC2, RP11-360O19.1, RP11-536C10.17, CTC-457E21.10, NDUFB10P2, CELSR2, DSC3, SPATA32,
E4F1, RP11-91P24.3, DNAJA3, BRPF1, CLXN, DFFBP1, TSR1, CTDP1, CAPN15, SNX8, LA16C-60H5.7, PPAN-P2RY11, NPHP4, AGRN, FJX1, GAPDHS, SKOR1, AMOTL2, SCRIB, PRDM13, RP11-64K10.1, IFITM5, A3GALT2, ZNF316, IPO4,
FLYWCH1, TSSK3, RHBDL1, RP11-466P24.5, FA2H, SH2B2, EXOC3, RAB19, DCAF4, ABC13-47488600E17.1, ESRRA, CCDC63, RRP9, KLHDC4, CTD-2331H12.5, BCL2L1, AC013444.1, DDX31, RP11-754I20.1, RP11-795F19.5, DPH2, CLDN6, CLDN9, CACTIN, VAC14,
RP11-681L4.2, NMD3P1, HGS, RP11-428P16.2, CYREN, DHX34, DEF8, NPIPB7, UCN, MAPKAPK3, RPS27P26, VHLL, RP11-216L13.17, RNF220, MCIDAS, ATP5MF-PTCD1, DND1, KCNK7, SIRT7, GRWD1, HCN2, AC138645.1, CHD5, LINC00431, NOP2,
MYL6P4, MFN2, SLC22A13, GCN1, BSG, ARHGEF18, AC005758.1, ERAS, POLRMT, RP11-55J15.2, BCAR3, POMGNT2, RPS6KA4, CTA-246H3.11, ZNF787, AC108032.1, WDR81, SLC52A2, DHX30, ZNF256, UBE2FP1, PLEC, GNMT, PRMT1, CTD-2320J21.1,
MAP3K6, FASTKD4, KATNIP, ITPR3, FAM90A2P, PPAN, SNAPC4, SCGB1A1, ASB13, TMPRSS6, RP11-427E4.1, CLDN1, WWC1, PRICKLE3, LAMB3, RP11-1212A22.1, CAPSL, SNX18P13, FOXD3, C10orf55, GRIN2C, COL11A2, LRRC14, CCDC70, GPRIN1,
CCDC17, SACK1B, DHX35, DKC1, ELAC2, REXO1L12P, AOC2, XRCC3, LRFN4, RNF123, PPP1R16A, SBNO2, OR1F1, RP1-152L7.8, SPATA2L, WRAP73, RIPK1, C1orf216, CT45A10, MTG2, AAMP, BRD9, PSEN2, LRP5L, ZNF860,
TBC1D3P1, C22orf42, ZNF783, C1QTNF12, ZNF707, FNDC8, URGCP, SBF1, VARS1, DIS3L2P1, LRWD1, DNAJC5, ENTR1, U2AF2, GUCA1B, RPTOR, MFSD12, PROK1, NLE1, WDR59, RP1-85D24.1, PEX10, SHBG, PES1, MRGBP
